Gene set: 15650054-Table3
Species: Homo sapiens
Database: Harmonizome dataset GeneSigDB Published Gene Signatures
Study: PMID:15650054
Link: http://genesigdb.org/genesigdb/signaturedetail.jsp?signatureId=15650054-Table3
Set type: PubMedID
Association: gene-PubMedID associations by PubMedID of publication reporting gene signature
Measurement: association by data aggregation

Genes (54):
- GRB14 (growth factor receptor bound protein 14)
- CHD3 (chromodomain helicase DNA binding protein 3)
- CDC25C (cell division cycle 25C)
- PRKACA (protein kinase cAMP-activated catalytic subunit alpha)
- PRKCI (protein kinase C iota)
- ENAH (ENAH actin regulator)
- BIRC6 (baculoviral IAP repeat containing 6)
- JAK1 (Janus kinase 1)
- LAMB3 (laminin subunit beta 3)
- CANX (calnexin)
- GOLGA2 (golgin A2)
- GSK3B (glycogen synthase kinase 3 beta)
- NEUROG1 (neurogenin 1)
- TBP (TATA-box binding protein)
- SRPK1 (SRSF protein kinase 1)
- EPHX1 (epoxide hydrolase 1)
- TOP2B (DNA topoisomerase II beta)
- CIT (citron rho-interacting serine/threonine kinase)
- HSPE1 (heat shock protein family E (Hsp10) member 1)
- CRK (CRK proto-oncogene, adaptor protein)
- PTEN (phosphatase and tensin homolog)
- DDX20 (DEAD-box helicase 20)
- MLH1 (mutL homolog 1)
- PTPN6 (protein tyrosine phosphatase non-receptor type 6)
- TUBB (tubulin beta class I)
- EIF4G1 (eukaryotic translation initiation factor 4 gamma 1)
- TP73 (tumor protein p73)
- AKAP1 (A-kinase anchoring protein 1)
- CASP7 (caspase 7)
- RAG1 (recombination activating 1)
- RAP2B (RAP2B, member of RAS oncogene family)
- SERPINB5 (serpin family B member 5)
- KPNB1 (karyopherin subunit beta 1)
- FADD (Fas associated via death domain)
- TOP2A (DNA topoisomerase II alpha)
- CTBP2 (C-terminal binding protein 2)
- CCND1 (cyclin D1)
- PER2 (period circadian regulator 2)
- L1CAM (L1 cell adhesion molecule)
- MCM6 (minichromosome maintenance complex component 6)
- PRKAR1B (protein kinase cAMP-dependent type I regulatory subunit beta)
- FUBP1 (far upstream element binding protein 1)
- MDM2 (MDM2 proto-oncogene)
- CPE (carboxypeptidase E)
- KIF3B (kinesin family member 3B)
- MST1 (macrophage stimulating 1)
- CDH5 (cadherin 5)
- NCOR2 (nuclear receptor corepressor 2)
- TFDP1 (transcription factor Dp-1)
- SSB (small RNA binding exonuclease protection factor La)
- PTK2B (protein tyrosine kinase 2 beta)
- CDC34 (cell division cycle 34, ubiquitin conjugating enzyme)
- PPP5C (protein phosphatase 5 catalytic subunit)
- PPP1R2 (protein phosphatase 1 regulatory inhibitor subunit 2)
